Gene set: Lipoatrophy
Species: Homo sapiens
Database: Enrichr library DisGeNET
Set type: genes associated with a disease
Resource: https://www.disgenet.org

Genes (44):
DOLK, LEP, ACTB, FOS, SERPINA13P, PIK3R1, ESR2, APOE, CD59, COL3A1, DIO2, SREBF1, APOC3, BSCL2, CXCL8, FBN1, SLC25A24, PDGFRB, PLIN1, SLC16A2, FLNA, BANF1, WRN, INS, CAVIN1,
FUCA1, PPARG, INSR, CD38, IL18, HFE, ZMPSTE24, IL7R, DAPK3, ZGPAT, CLMP, LMNB2, LMNA, CAV1, ESR1, AGPAT2, PSMB8, TAT, TNF
